nuclear type mitochondrial complex I deficiency 35
Xenopus tropicalis, Alliance of Genome Resources disease annotations

A nuclear type mitochondrial complex I deficiency that has material basis in homozygous or compound heterozygous mutation in the NDUFB10 gene on chromosome 16p13.3.

Identifier: DOID:0112139
Synonyms: MC1DN35; MITOCHONDRIAL COMPLEX 1 DEFICIENCY, NUCLEAR TYPE 35; NDUFB10-related condition
Parent terms: is a autosomal recessive disease; is a nuclear type mitochondrial complex I deficiency
Evidence codes: IEA electronic annotation

Associated genes (1):
- ndufb10 (NADH:ubiquinone oxidoreductase subunit B10): implicated via orthology, IEA based on NDUFB10 (Hsa)
